# phagocyte bactericidal dysfunction

Organism: Homo sapiens
Source: Rat Genome Database disease ontology annotations
Evidence codes: EXP inferred from experiment; IAGP association of genotype and phenotype

A primary immunodeficiency disease where phagocytes have a diminished ability to fight bacterial infection.

Genes annotated directly (2):
- CYBA (cytochrome b-245 alpha chain): IAGP PMID:18422995
- G6PD (glucose-6-phosphate dehydrogenase): EXP from CTD PMID:4125296

Further genes annotated to more specific terms (56):
ADA2, AP3B1, CARD14, CYBB, CYBC1, DOCK8, DOCK8-AS1, ELANE, HMGCR, IFNG, IL1RN, IL36RN, IL6R, IL6ST, ITK, LOC126806063, LOC126862264, LOC126862662, LOC130001435, LPIN2, LYST, MEFV, MVK, NCF1, NCF2,
NCF4, NLRC4, NLRP12, NLRP3, NOD2, OTC, PRF1, PSMB8, PSTPIP1, RAB27A, RAG1, RAG2, RBPJ, RNF157, RSPH9, SGSH, SH2D1A, SLC7A7, SMCHD1, STAT3, STAT6, STING1, STX11, STXBP2, TLR5,
TLR9, TNFRSF1A, TYK2, UNC13D, XIAP, ZNF341

Identifier: DOID:3262
Synonyms: phagocyte bactericidal dysfunctions; phagocytic dysfunction
Parent terms: is a primary immunodeficiency disease; is a leukocyte disease
Child terms with annotated genes: hyper IgE syndrome (10); immunodeficiency 34 (1); Chediak-Higashi syndrome (33); chronic granulomatous disease (16)
